GO term: regulation of lamellipodium organization
Species: Mus musculus
Database: Gene Ontology annotations
Description: Any process that modulates the frequency, rate or extent of lamellipodium organization.
Identifier: GO:1902743
Parent terms: is a regulation of plasma membrane bounded cell projection organization
Regulates: regulates lamellipodium organization
Child terms with annotated genes: regulation of lamellipodium assembly (40); negative regulation of lamellipodium organization (8); positive regulation of lamellipodium organization (37); regulation of lamellipodium morphogenesis (11)
Aspect: biological process
Evidence codes: IEA electronic annotation; ISO sequence orthology; ISS sequence or structural similarity

Genes annotated directly (2):
- Rab40b (Rab40B, member RAS oncogene family): involved in, ISS; IEA
- Lima1 (LIM domain and actin binding 1): involved in, ISS; IEA; ISO

Further genes annotated to more specific terms (52):
Abi2 Abi3 Actr2 Actr3 Akirin1 Aqp1 Arpc2 Arpin Atp7a Auts2 Avil Bin3 Brk1 Carmil1 Carmil2 Cd44 Cdc42 Cfl1 Clrn1 Coro1b Coro1c Cttn Cyfip1 Dmtn Dnm2
Enpp2 Epha2 Fer Frmd7 Fscn1 Hdac4 Hrg Hsp90aa1 Kank1 Mstn Mtor Nckap1 Pdpn Pik3r1 Plce1 Plxnb3 Rac1 Rac2 Rreb1 Slit2 Src Twf1 Twf2 Vil1 Was
Wasf2 Wnt1
